# hereditary spastic paraplegia 33

Organism: Rattus norvegicus
Source: Rat Genome Database disease ontology annotations
Evidence codes: ISO sequence orthology

A hereditary spastic paraplegia that has material basis in mutation in the ZFYVE27 gene on chromosome 10q24.

Genes annotated directly (38):
- Cnksr2 (connector enhancer of kinase suppressor of Ras 2): ISO from ClinVar PMID:25741868
- Atp1a3 (ATPase Na+/K+ transporting subunit alpha 3): ISO from ClinVar PMID:25741868
- Als2 (alsin Rho guanine nucleotide exchange factor ALS2): ISO from ClinVar PMID:25741868
- Gabrb3 (gamma-aminobutyric acid type A receptor subunit beta 3): ISO from ClinVar PMID:23934111
- Kcnq2 (potassium voltage-gated channel subfamily Q member 2): ISO from ClinVar PMID:12742592
- Sars2 (seryl-tRNA synthetase 2, mitochondrial): ISO from ClinVar PMID:17576681
- Morc2 (MORC family CW-type zinc finger 2): ISO from ClinVar PMID:25741868
- Cacna1d (calcium voltage-gated channel subunit alpha1 D): ISO from ClinVar PMID:25741868
- Atpaf2 (ATP synthase mitochondrial F1 complex assembly factor 2): ISO from ClinVar
- Lamb1 (laminin subunit beta 1): ISO from ClinVar PMID:25741868
- Nptn (neuroplastin): ISO from ClinVar PMID:25741868
- H1f4 (H1.4 linker histone, cluster member): ISO from ClinVar PMID:25741868
- Zfyve27 (zinc finger FYVE-type containing 27): ISO from ClinVar PMID:16826525
- Csf1r (colony stimulating factor 1 receptor): ISO from ClinVar PMID:25741868
- Ccdc82 (coiled-coil domain containing 82): ISO from ClinVar PMID:25741868
- Mecp2 (methyl CpG binding protein 2): ISO from ClinVar PMID:11309367
- Camta1 (calmodulin binding transcription activator 1): ISO from ClinVar PMID:25741868
- Sptan1 (spectrin, alpha, non-erythrocytic 1): ISO from ClinVar PMID:25741868
- Csmd1 (CUB and Sushi multiple domains 1): ISO from ClinVar PMID:25741868
- Tuba1a (tubulin, alpha 1A): ISO from ClinVar PMID:25741868
- Rnaseh2a (ribonuclease H2, subunit A): ISO from ClinVar PMID:21454563
- Dgkz (diacylglycerol kinase zeta): ISO from ClinVar PMID:25741868
- Ears2 (glutamyl-tRNA synthetase 2, mitochondrial): ISO from ClinVar PMID:22492562
- Col4a1 (collagen type IV alpha 1 chain): ISO from ClinVar PMID:25741868
- Ank2 (ankyrin 2): ISO from ClinVar
- Trpm3 (transient receptor potential cation channel, subfamily M, member 3): ISO from ClinVar PMID:25741868
- Ifih1 (interferon induced with helicase C domain 1): ISO from ClinVar PMID:25620204
- Atp13a2 (ATPase cation transporting 13A2): ISO from ClinVar PMID:25741868
- Tars2 (threonyl-tRNA synthetase 2, mitochondrial): ISO from ClinVar PMID:25741868
- Irf2bpl (interferon regulatory factor 2 binding protein-like): ISO from ClinVar PMID:25741868
- Mipep (mitochondrial intermediate peptidase): ISO from ClinVar PMID:25741868
- Slc9a1 (solute carrier family 9 member A1): ISO from ClinVar
- Ext1 (exostosin glycosyltransferase 1): ISO from ClinVar PMID:25741868
- Rttn (rotatin): ISO from ClinVar PMID:25741868
- Pla2g6 (phospholipase A2 group VI): ISO from ClinVar PMID:16783378
- Polr3a (RNA polymerase III subunit A): ISO from ClinVar PMID:25741868
- Dync1h1 (dynein cytoplasmic 1 heavy chain 1): ISO from ClinVar PMID:25741868
- Kif1a (kinesin family member 1A): ISO from ClinVar PMID:25741868

Identifier: DOID:0110784
Synonyms: autosomal dominant spastic paraplegia 33; SPG33; ZFYVE27-RELATED CONDITION
Parent terms: is a autosomal dominant disease; is a hereditary spastic paraplegia
